Organism: Aspergillus nidulans FGSC A4
Source: Gene Ontology annotations
Aspect: molecular function
Evidence codes: IBA biological aspect of ancestor; IEA electronic annotation

Genes annotated directly (3):
- ANIA_04401 (asparagine synthetase B): enables, IBA; IEA
- ANIA_09317 (uncharacterized protein): enables, IBA
- ANIA_08754 (asparagine synthetase B family protein): enables, IBA; IEA

GO term: asparagine synthase (glutamine-hydrolyzing) activity
Catalysis of the reaction: ATP + L-aspartate + L-glutamine = AMP + diphosphate + L-asparagine + L-glutamate.
Identifier: GO:0004066
Parent terms: is a carbon-nitrogen ligase activity, with glutamine as amido-N-donor
